inositol phosphate phosphatase activity
Caenorhabditis elegans, Gene Ontology annotations

Catalysis of the reaction: inositol phosphate(n) + H2O = inositol phosphate(n-1) + phosphate. This reaction is the removal of a phosphate group from an inositol phosphate.

Identifier: GO:0052745
Parent terms: is a phosphatase activity
Child terms with annotated genes: inositol bisphosphate phosphatase activity (2); inositol trisphosphate phosphatase activity (6); inositol tetrakisphosphate phosphatase activity (1); inositol monophosphate phosphatase activity (2)
Aspect: molecular function
Evidence codes: ISS sequence or structural similarity

Genes annotated directly (1):
- ipp-5 (inositol-polyphosphate 5-phosphatase;putative type I inositol 1,4,5-trisphosphate 5-phosphatase): enables, ISS PMID:12006659

Further genes annotated to more specific terms (9):
- bpnt-1 (3'(2'),5'-bisphosphate nucleotidase 1)
- C01B10.3 (Endonuclease/exonuclease/phosphatase family protein)
- gpap-1 (Putative inositol monophosphatase 3)
- inpp-1 (Inositol polyphosphate-related phosphatase domain-containing protein)
- inpp-5K (Inositol polyphosphate 5-phosphatase)
- mtm-3 (Phosphatidylinositol-3,5-bisphosphate 3-phosphatase MTMR3)
- ocrl-1 (Rho-GAP domain-containing protein)
- ttx-7 (Inositol monophosphatase ttx-7)
- unc-26 (Synaptojanin)
